Organism: Rattus norvegicus
Source: Alliance of Genome Resources disease annotations
Evidence codes: IEA electronic annotation

Associated genes (1):
- Opn1mw (opsin 1, medium wave sensitive): implicated via orthology, IEA based on OPN1LW (Hsa), OPN1MW (Hsa), Opn1mw (Mmu)

Disease: blue cone monochromacy
An achromatopsia that is characterized by severely impaired color discrimination, low visual acuity, nystagmus, photophobia due to the absence of functional long wavelength-sensitive and medium wavelength-sensitive cones in the retina and has material basis in alteration in the red (OPN1LW) and green (OPN1MW) visual pigment gene cluster on chromosome Xq28 or in the locus control region for the red and green pigment genes, located adjacent to and 5-prime of the pigment gene cluster.
Identifier: DOID:0050679
Synonyms: BCM; blue cone monochromatism; color blindness blue mono cone monochromatic type; CONE MONOCHROMATISM
Parent terms: is a X-linked recessive disease; is a achromatopsia
